Disease: ALG6-CDG
Species: Homo sapiens
Database: Orphanet rare diseases and associated genes
Description: A form of congenital disorders of N-linked glycosylation characterized by feeding problems, mild-to-moderate neurologic involvement with hypotonia, poor head control, developmental delay, ataxia, strabismus, and seizures, ranging from febrile convulsions to epilepsy. Retinal degeneration has also been reported. A minority of patients show other manifestations, particularly intestinal (such as protein-losing enteropathy) and liver involvement. The disease is caused by loss of function mutations of the gene ALG6 (1p31.3).
Identifier: ORPHA:79320
Parent terms: is a Disorder of protein N-glycosylation; is a Congenital disorder of glycosylation with intestinal involvement; is a Congenital disorder of glycosylation with epilepsy as a major feature; is a Rare syndromic intellectual disability without multiple congenital anomalies/dysmorphic syndrome

Associated genes (1):
- ALG6 (ALG6 alpha-1,3-glucosyltransferase): disease-causing germline mutation(s) (loss of function), PMID:20301507
